# lipid storage

Organism: Caenorhabditis elegans
Source: Gene Ontology annotations
Aspect: biological process
Evidence codes: IBA biological aspect of ancestor; IEA electronic annotation; IMP mutant phenotype

The accumulation and maintenance in cells or tissues of lipids, compounds soluble in organic solvents but insoluble or sparingly soluble in aqueous solvents. Lipid reserves can be accumulated during early developmental stages for mobilization and utilization at later stages of development.

Genes annotated directly (18):
- oga-1 (protein O-GlcNAcase): involved in, IMP PMID:16882729
- mac-1 (Protein mac-1): involved in, IMP PMID:12530969
- apm-3 (MHD domain-containing protein): involved in, IMP PMID:17202409
- lpin-1 (LNS2/PITP domain-containing protein): involved in, IMP PMID:19494126
- acbp-3 (Acyl-CoA-binding protein homolog 3): involved in, IMP PMID:21539519; IEA
- acbp-1 (Acyl-CoA-binding protein homolog 1): involved in, IMP PMID:21539519; IEA
- lpd-7 (Pescadillo homolog): involved in, IMP PMID:12530969
- lpd-9 (LiPid Depleted): involved in, IMP PMID:12530969
- nfu-1 (NFU1 iron-sulfur cluster scaffold homolog, mitochondrial): involved in, IMP PMID:12530969
- lpd-6 (Brix domain-containing protein): involved in, IMP PMID:12530969
- cox-5B (COX5B-domain-containing protein): involved in, IMP PMID:12530969
- pept-1 (Peptide transporter family 1): involved in, IMP PMID:12939266
- lpd-5 (NADH dehydrogenase): involved in, IMP PMID:12530969
- nhx-2 (Na(+)/H(+) exchanger protein 2): involved in, IMP PMID:12939266
- seip-1 (Seipin): involved in, IMP PMID:38454882; IEA; IBA
- glo-1 (Ras-related protein Rab): involved in, IMP PMID:17202409
- ech-4 (Delta(3),Delta(2)-enoyl-CoA isomerase): involved in, IMP PMID:21539519
- ogt-1 (UDP-N-acetylglucosamine--peptide N-acetylglucosaminyltransferase;protein O-GlcNAc transferase): involved in, IMP PMID:16882729

Genes annotated directly: involved in, IEA (5):
F26A3.1, maa-1, fitm-2, F11C1.4, acbp-4

Further genes annotated to more specific terms (11):
- aex-1 (C2 domain-containing protein aex-1)
- aex-2 (G-protein coupled receptor aex-2)
- aex-3 (MAP kinase-activating death domain protein)
- aex-5 (Endoprotease aex-5)
- cdgs-1 (Phosphatidate cytidylyltransferase)
- exp-1 (Gamma-aminobutyric acid receptor exp-1)
- mdt-15 (Mediator of RNA polymerase II transcription subunit 15)
- mrp-4 (Multidrug resistance-associated protein 1)
- pbo-4 (Na(+)/H(+) exchanger protein 7)
- pbo-5 (Proton-gated ion channel subunit pbo-5)
- psd-1 (Phosphatidylserine decarboxylase beta chain)

Identifier: GO:0019915
Synonyms: lipid retention; retention of lipids; sequestration of lipids; storage of lipids
Parent terms: is a nutrient storage
Child terms with annotated genes: lipid transport involved in lipid storage (8); triglyceride storage (1); lipid droplet formation (3)
